Organism: Rattus norvegicus
Source: Gene Ontology annotations
Aspect: biological process
Evidence codes: IBA biological aspect of ancestor

Genes annotated directly (1):
- Etf1 (eukaryotic translation termination factor 1): involved in, IBA

GO term: cytoplasmic translational termination
The process resulting in the release of a polypeptide chain from the ribosome in the cytoplasm, usually in response to a termination codon.
Identifier: GO:0002184
Parent terms: is a translational termination; part of cytoplasmic translation
